Set: superficial basal cell carcinoma
Species: Homo sapiens
Database: Harmonizome dataset DISEASES Text-mining Gene-Disease Association Evidence Scores
Set type: disease
Association: gene-disease associations from automated text-mining of biomedical literature
Measurement: association by text-mining

Genes (15):
TLR7 TLR8 DSG2 LORICRIN PTGER4 IVL FLG PTPRC PCNA IFNA1 PTCH1 TLR9 ITGA2 TP53 EGFR
